# hereditary spastic paraplegia 89

Organism: Mus musculus
Source: Alliance of Genome Resources disease annotations
Evidence codes: IEA electronic annotation

A hereditary spastic paraplegia characterized by infantile or early childhood onset of lower limb spasticity that has material basis in homozygous mutation in the AMFR gene on chromosome 16q13.

Associated genes (1):
- Amfr (autocrine motility factor receptor): implicated via orthology, IEA based on AMFR (Hsa)

Identifier: DOID:0070458
Synonyms: autosomal recessive spastic paraplegia 89; SPG89
Parent terms: is a autosomal recessive disease; is a hereditary spastic paraplegia
